Organism: Mus musculus
Source: RegNetwork

Targets (14):
- Armcx2 (armadillo repeat containing, X-linked 2)
- Cemip2 (cell migration inducing hyaluronidase 2)
- Crem (cAMP responsive element modulator)
- Dock7 (dedicator of cytokinesis 7)
- Herc4 (hect domain and RLD 4)
- Hsf2 (heat shock factor 2)
- Kpna6 (karyopherin subunit alpha 6)
- Lrrc3b (leucine rich repeat containing 3B)
- Nfib (nuclear factor I/B)
- Nono (non-POU-domain-containing, octamer binding protein)
- Pax8 (paired box 8)
- Slc38a2 (solute carrier family 38, member 2)
- Wdr26 (WD repeat domain 26)
- Zbtb4 (zinc finger and BTB domain containing 4)

Regulator: mmu-miR-218-2-3p
